UPK1B (Homo sapiens): relations recorded in MSigDB transcription factor motif sets

UPK1B has its expression controlled by FOXO3; GATA1; STAT5A; TEAD1.